PMC4521181-oncsis201520x8.pdf-19-PAK4 PAK4
Homo sapiens, Enrichr library Rummagene kinases

Study: PMC4521181
Set type: gene sets mined from supplementary tables of open-access papers
Resource: https://rummagene.com/

Genes (73):
LRRN3, RHBDF1, IL4I1, RARS2, PNMA3, FOXF1, RBM7, SF3A1, SYT11, TSHB, CCN2, KIAA0753, CIART, GPR173, AKAP11, AGAP1, PTCHD4, KIF5C, LRRC37A3, TLE2, MARCHF9, GABPA, SAMD11, SHPRH, SF3B2,
EMILIN1, ANKFY1, WDR26, INTS7, ZNF641, PUM2, ELN, SUGP2, GNAZ, EIF3A, EML6, SLC25A15, PDE9A, GEMIN4, HDAC4, TERF2, POLDIP3, ABRA, JPH2, ACTR8, DMD, ZNF526, LRRC37A2, RFC1, FHIP1A,
IQGAP2, FEN1, ATRNL1, CC2D2A, TFPT, LATS1, TAF3, LRRC37A, ADAMTS19, KIF22, DZANK1, CCNJ, DDI1, LTN1, CANT1, ZFP1, LRRC37B, ISG20L2, ATXN10, UBE2G1, MCM6, BLTP3B, ANKRD17
